BMP2K (BMP2 inducible kinase)
Homo sapiens, KEA3, HIPPIE library

Content: binding partners from HIPPIE

Interacting proteins (48):
ABL1 ANLN AP2M1 AP2S1 CAPZA2 CDK2 CLINT1 CLTB CLTC DBN1 EGLN3 EPS15 ESR2 FLNA FN1 GAK GBA1 GTSE1 INTS4 IQGAP1 KDM5B LIMA1 LIMS1 MBP MYH9
MYO18A MYO19 MYO6 NUMB OCRL OXCT1 PDLIM7 PICALM PLEKHA7 PPP1CB RBP1 REPS1 RNF4 RUNDC3A SEC16A SLC25A41 STAMBP STAMBPL1 SYNPO TERF1 TERF2 TGOLN2 XPO1
